GOBP_REGULATION_OF_MUCUS_SECRETION
Mus musculus, MSigDB 2026.2.Mm, GO biological process

regulation of mucus secretion

Exact source: GO:0070255

Members (17):
- Ada (adenosine deaminase)
- Cyba (cytochrome b-245, alpha polypeptide)
- Ptger2 (prostaglandin E receptor 2 (subtype EP2))
- Ptger3 (prostaglandin E receptor 3 (subtype EP3))
- Nlrp6 (NLR family, pyrin domain containing 6)
- Alox12b (arachidonate 12-lipoxygenase, 12R type)
- Atg7 (autophagy related 7)
- Map1lc3b (microtubule-associated protein 1 light chain 3 beta)
- Sytl2 (synaptotagmin-like 2)
- P2ry2 (purinergic receptor P2Y, G-protein coupled 2)
- Ptger1 (prostaglandin E receptor 1 (subtype EP1))
- Ptger4 (prostaglandin E receptor 4 (subtype EP4))
- Egfr (epidermal growth factor receptor)
- Atg5 (autophagy related 5)
- Prkce (protein kinase C, epsilon)
- Adora3 (adenosine A3 receptor)
- Adora1 (adenosine A1 receptor)
